Organism: Saccharomyces cerevisiae S288C
Source: Alliance of Genome Resources disease annotations
Evidence codes: IEA electronic annotation

Associated genes (1):
- PXL1 (Pxl1p): implicated via orthology, IEA based on LHX4 (Hsa)

Disease: combined pituitary hormone deficiency 4
A combined pituitary hormone deficiency that has material basis in heterozygous mutation in the LHX4 gene on chromosome 1q25.
Identifier: DOID:0061017
Synonyms: combined pituitary hormone deficiency with or without cerebellar defects; CPHD4; LHX4-RELATED CONDITION; short stature, pituitary and cerebellar defects, and small sella turcica; short stature-pituitary and cerebellar defects-small sella turcica syndrome
Parent terms: is a autosomal dominant disease; is a Multiple Abnormalities; is a combined pituitary hormone deficiency
